Interleukin 3 receptor (CSF2RB)
Therapeutic Target Database, clinical trial target

Gene: CSF2RB
Synonyms: IL5RB; IL3RB; IL-5R; GM-CSF/IL-3/IL-5 receptor common beta subunit; Cytokine receptor common subunit beta; CDw131; CD131
Class: Cytokine receptor
Function: High affinity receptor for interleukin-3, interleukin-5 and granulocyte-macrophage colony-stimulating factor.

Drugs by highest clinical status
Phase 2: Leridistim (agonist); TPI ASM8 (modulator)
Phase 1/2: DT388IL-3 (inhibitor); SL-401 (inhibitor)
Phase 1: CSL-362
